Organism: Mus musculus
Source: CellMarker 2.0
Tissue: Liver
Condition: normal

Marker genes (6):
- Cd34 (CD34 antigen): experiment (PMID 33817801)
- Col15a1 (collagen, type XV, alpha 1): experiment (PMID 33817801)
- Col1a1 (collagen, type I, alpha 1): experiment (PMID 33817801)
- Eln (elastin): experiment (PMID 35278227)
- Fbln2 (fibulin 2): experiment (PMID 33817801)
- Thy1 (thymus cell antigen 1, theta): experiment (PMID 33817801)

Cell type: Portal fibroblast, Liver
Cell Ontology: CL:0000057
Papers: Perivenous Stellate Cells Are the Main Source of Myofibroblasts and Cancer-Associated Fibroblasts Formed After Chronic Liver Injuries. Hepatology (Baltimore, Md.) 2021 (PMID 33817801) | Portal Fibroblast with mesenchymal stem cell features form a reservoir of proliferative myoFibroblast in liver fibrosis. Hepatology (Baltimore, Md.) 2022 (PMID 35278227)
